microRNA set: TUBAL3
Species: Homo sapiens
Database: miEAA, miRTarBase mature

microRNAs (6):
hsa-miR-4301, hsa-miR-8059, hsa-miR-6783-5p, hsa-miR-4471, hsa-miR-148b-3p, hsa-miR-142-3p
